SYK (spleen associated tyrosine kinase)
Homo sapiens, KEA3, PIPs library

Content: binding partners predicted by PIPs

Interacting proteins (301):
ABL1 ABL2 ACTB ACTG1 ADAM15 ADAM8 ADRB2 AGTR1 AMHR2 ANKK1 APBA2 APPL1 AQP2 ARHGDIB ARHGEF7 ASB8 AXL BCAR1 BCR BFAR BLNK BMX BTK CAMK2G CAPN12
CASP3 CASP7 CASP9 CAV1 CBL CBLB CBLC CCNH CCR5 CCT6A CD19 CD22 CD247 CD2AP CD36 CD3D CD47 CD5 CD79A CD79B CDC42EP1 CDK1 CDK2 CDK7 CETN1
CIB1 CLEC18C CREBBP CRK CRKL CSF1R CSF2RB CSK CTLA4 CTTN CXCR4 CYTH4 DAB1 DAB2 DAPP1 DHX16 DNM1 DNM2 DNM3 DOCK2 DOK1 DOK3 DUSP1 DUSP10 DUSP6
ECT2 EGFR EHD2 ELOA EPHA2 EPHB2 EPOR EPRS1 ERBB2 EVL EWSR1 FASLG FCER1G FCGR2A FCGR2B FER FERMT3 FGFR1 FGFR3 FGR FLT1 FLT3 FXYD5 FYN GAK
GHR GIT2 GNA12 GRAP GRAP2 GRB10 GRB2 GRIA3 GRIN2A GSK3A GTF2B GUCA1C HCK HCLS1 HES1 HLA-DMA HLA-DMB HLA-DOB HLA-DRB5 HLA-F HNRNPK HPCA HSF1 HTT IFNAR1
IGF1R IGHE IL12RB2 IL2RB IL2RG IL6ST INSL3 INSR IRAK1 IREB2 IRS1 IRS2 ITGAE ITGB4 ITK JAK1 JAK2 JUN KDR KHDRBS1 KIRREL1 KIT KLK3 LAT LATS1
LCK LCP2 LILRB1 LRRC7 LRRFIP1 LTA4H LYN MAP2K2 MAP2K3 MAP3K8 MAP4K1 MAPK1 MAPK10 MAPK3 MARK2 MATK MET MKNK1 MOS MTMR1 MTMR6 MYD88 NASP NCF4 NCK1
NCK2 NEDD9 NEK3 NEK4 NIPBL NMT1 NR4A2 NRBP1 NUP153 PABPN1 PASK PDE8B PDGFRA PDGFRB PDZD2 PECAM1 PHB2 PIK3CG PIK3R2 PLAUR PLEK PLEKHA5 PPP1R12A PPP1R8 PRKAA1
PRKCE PRKCQ PRKD1 PRKDC PRKX PRLR PSD3 PTK2B PTK6 PTPN11 PTPN2 PTPN6 PTPN7 PTPRC PVALB RAC1 RACK1 RAF1 RANBP1 RANGAP1 RASA1 RET RHOA RHOG ROCK1
RPA2 RPS6KA2 RPS6KA3 RPS6KA6 SCML2 SH2B3 SH2D1A SH3BP2 SH3BP5 SH3KBP1 SHB SHC1 SHC2 SHC3 SIGIRR SIRT1 SKAP2 SLA SLA2 SLAMF1 SLC4A1 SMAD2 SNAP23 SNCA SNRPC
SNX17 SOCS2 SOCS3 SOS1 SRC SREBF2 SRMS SRSF2 STAG2 STAT1 STAT2 STAT3 STAT5A STAT5B STAT6 STIP1 STOM STYXL1 TBCB TBCE TEC TEK TESK1 TGFB1 TLR4
TNKS2 TRIB2 TRPV4 TRPV6 TTN TUBA4A TUBB2A TXK TXN TYK2 TYRO3 UBAP2L USP10 VASP VAV1 VAV2 WAS WASF2 WASL WIPF1 YWHAB YWHAQ YWHAZ ZAP70 ZNF217
ZYX
